Organism: Homo sapiens
Source: Enrichr library Rare Diseases GeneRIF ARCHS4 Predictions
Set type: genes associated with a disease
Resource: https://www.ncbi.nlm.nih.gov/gene/about-generif

Genes (200):
DNM1 MTSS2 ADAM22 KIF5A PRRC2A PHYHIP CPLX2 B3GAT1 TPPP PRKAR1B INTS1 PRR12 GTF3C1 HTR5A KCNC1 ITPR1 GRIN1 EP400 KCNJ9 PCNT WNK1 POLR2A WASHC2A RPTOR MTCL2
GABRA1 SYNGAP1 TAOK2 YWHAG ACAP3 PPFIA3 STX1B CACNA1B SPTAN1 LYNX1 SNAP25 DLG2 NCDN CAMTA2 RP5-1187M17.10 NUMA1 HERC2 RNF169 DIDO1 ADAM11 RAI1 TMEM151B PPP3R1 PVALB NEURL4
KLC2 ACIN1 CKAP5 POLE SRRM2 RALGAPB PREPL DNAJC6 FBXO41 NPTXR PRKDC MPRIP SMG1 ATP1A3 PRRC2B SPTBN4 ZC3H7B KCNA2 HUWE1 NCS1 YLPM1 LARP1 WDFY3 CLSTN3 MDN1
PTPN11 RP11-958N24.1 CDC42BPB NDRG4 MYCBP2 CCDC85C TRIP12 TNPO2 TRAPPC9 ILF3 KDM5C MICAL3 SV2B PPP2R2C ACACA CCAR2 RANGAP1 GIT1 NSD2 PRPF8 PKD1 VPS13D NPTX1 TASOR2 CLUH
PKD1P1 DYNC1H1 FBXL19 MYBBP1A HCN2 TIAM1 DLGAP1 EEF1A2 CNOT1 PDZD4 GPRC5B MACF1 SYN2 CEP192 TRAPPC10 HERC1 GNAO1 CALM3 PCNX3 ABCA2 CHN1 SPTBN2 ARF3 CAMKK2 HTT
LMTK3 ATP2B2 MCM3AP EIF4G1 PI4KA BLTP2 UNC13A MAPK8IP3 SBF1 HNRNPU ADGRB2 SUPT6H PKP4 SEC16A HECTD4 ATP2A2 DLG4 SREBF2 SLC6A17 ATXN7L3 BSN GABRG2 TCF20 KCNIP4 MTOR
MADD UBTF CIT AKAP11 SMG5 KCNC3 CLTC CA8 PLPPR4 LMTK2 FAM168A PPIP5K1 HCFC1 MAP3K10 ADGRL1 UBR4 PRKCZ ALDOC BLTP1 ANKRD52 SLC12A5 ANAPC2 PHRF1 NOP9 DIP2B
GABRD ARHGAP35 AHCTF1 ASPNAT PRKCE ATP8A1 NUP153 USP24 KIF1A PACSIN1 GABBR1 GCN1 TRRAP SLC17A7 SRCAP RASGRF1 NR2C2 FAIM2 INCENP BIRC6 DCTN1 FBXL16 NSD1 SZT2 YWHAH

Gene set: Hereditary ataxia
